Organism: Homo sapiens
Source: Harmonizome dataset GO Biological Process Annotations 2023
Set type: biological process
Association: gene-biological process associations from curated gene annotations
Measurement: association by literature curation

Genes (77):
AKAP13, ARF6, ARFGAP3, ARHGAP17, ARHGDIA, ARHGDIB, ARHGEF18, ARHGEF2, ARHGEF28, BCR, CADM4, DAB2IP, DENND1A, DENND3, DENND4A, DENND4B, DENND4C, DYNLL1, EPHB2, EPO, EPS8, EPS8L1, EPS8L2, EPS8L3, ETFA,
FBP1, FGF10, FLCN, FOXM1, GABARAP, GIT1, GIT2, IGF1, KANK1, KANK2, KBTBD6, KBTBD7, KIF14, LZTR1, MAPKAP1, MFN2, MMD2, MYO9B, NGF, NOTCH1, NOTCH2, NTRK1, NUP62, OGT, OPHN1,
PDCD10, PLCE1, RABL3, RAF1, RALGPS1, RASAL3, RASGEF1A, RASGRF1, RASGRP1, RASGRP4, RDX, SGSM3, SH3BP1, SHOC2, SPRY1, SPRY2, SPRY3, SPRY4, SQSTM1, STAMBP, STARD13, STARD8, SYDE1, SYDE2, SYNGAP1,
TGFB2, WHR1

Gene set: regulation of Ras protein signal transduction
Any process that modulates the frequency, rate or extent of Ras protein signal transduction. (Gene Ontology, GO_0046578)
Link: http://amigo.geneontology.org/amigo/term/GO_0046578
